Transcription factor: SOX13 (SRY-box transcription factor 13) (part 2 of 3)
Species: Homo sapiens
Database: UniBind robust binding sites
Method: ChIP-seq peaks with a well-placed motif match, within 1000 bases of a transcription start site; from most of the collection's experiments

Genes with a site, most supported first, continued:
EIF1AD PACS1 AP006287.2 CNIH2 ENSG00000245156 AP001107.2 YIF1A AP001107.5 DPP3 ENSG00000255517 C11orf86 AP001885.3 ANKRD13D POLD4 RAD9A CARNS1 CDK2AP2 ENSG00000289343 ACY3 CHKA KMT5B AP003096.1 ENSG00000250508 AP000439.3 LINC02747
LINC01488 DNAJB6P5 SHANK2 DHCR7 KRTAP5-7 LOC124902815 NUMA1 LRRC51 LRTOMT ANAPC15 CLPB P2RY6 PAAF1 COA4 C2CD3 PPME1 PGM2L1 AP001085.1 MIR548AL ARRB1 SERPINH1 ENSG00000255326 MOGAT2 UVRAG THAP12
GVQW3 EMSY EMSY-DT AP003119.1 ACER3 ENSG00000255115 INTS4 ALG8 KCTD21-AS1 GAB2 FAM181B TMEM126A CREBZF CCDC89 CTSC NAALAD2 ENSG00000279454 ENSG00000278953 SNORA18 SNORA8 SNORD5 MIR1304 MED17 C11orf97 CWC15
KDM4D FAM76B CEP57 MIR1260B CCDC82 ARHGAP42 ARHGAP42-AS1 PDGFD CWF19L2 ALKBH8 C11orf65 ENSG00000287245 LOC124902752 ENSG00000288097 LOC100132078 LAYN PPP2R1B AP001781.1 ALG9 CRYAB PTS TTC12 TTC12-DT DRD2 RNU6-1107P
RBM7 C11orf71 ENSG00000255663 AP000462.1 BUD13 BUD13-DT APOA1 CEP164 AP000892.1 JAML MPZL3 MPZL2 ENSG00000280032 TMEM25 TTC36-AS1 IFT46 ARCN1 TREH ENSG00000255239 BCL9L VPS11 LOC124902769 H2AX C2CD2L NLRX1
ENSG00000289553 BSX HSPA8 AP000926.2 VWA5A OR8B6P MSANTD2 MSANTD2-AS1 ROBO3 TMEM218 ENSG00000289631 STT3A ENSG00000149557 ENSG00000260209 DDX25 PUS3 AP000821.1 AP001893.3 TP53AIP1 ENSG00000254842 SNX19 ENSG00000279711 GLB1L3 ENSG00000289399 GLB1L2
B3GAT1-DT IQSEC3 KDM5A CCDC77 RAD52 ERC1 AC004803.1 FBXL14 CACNA2D4 DCP1B AC005342.1 ITFG2 ITFG2-AS1 ENSG00000258325 TEX52 LOC124902860 AC125807.2 TIGAR DYRK4 SCNN1A ENSG00000269968 USP5 TPI1 U47924.3 LRRC23
ENO2 PTPN6 MIR200CHG U47924.1 C1S C1RL C1RL-AS1 SLC2A3 ENSG00000256720 PZP ENSG00000214826 LOC374443 GABARAPL1 PRH2 TAS2R19 IQSEC3P2 BCL2L14 LRP6 GPR19 RNA5SP353 LOC105369668 ATF7IP H2AJ ENSG00000289909 AC007655.1
ERP27 PLEKHA5 AEBP2 RECQL GOLT1B AC008250.1 DNAI7 ETFRF1 KRAS REP15 PTHLH ERGIC2 ENSG00000256159 ENSG00000276058 ENSG00000252204 ENSG00000256372 ENSG00000242314 FGD4 ALG10 ALG10B CPNE8 ENSG00000257718 ABCD2 ZCRB1 PRICKLE1
LOC100419293 SLC38A1 SLC38A2-AS1 AC025031.4 LOC124902923 LOC124900322 RAPGEF3 SLC48A1 AC004241.4 VDR PFKM ASB8 ZNF641 AC090115.1 ENSG00000257763 CCNT1 ADCY6 ADCY6-DT CACNB3 DDX23 DRC2 RPL32P27 LMBR1L TUBA1B ENSG00000258017
TUBA1A TUBA1C ENSG00000258101 TROAP DNAJC22 TMBIM6 AQP5-AS1 RACGAP1 ASIC1 ENSG00000278842 LARP4 DIP2B CSRNP2 TFCP2 DAZAP2 SCN8A AC068987.2 TMDD1 FIGNL2-DT FIGNL2 TAMALIN NR4A1 AC068888.2 SPRYD3 ESPL1
PFDN5 ENSG00000288663 AAAS PCBP2 CALCOCO1 HOXC9 HOXC-AS1 MIR148B GDF11 DGKA IKZF4 ERBB3 ZC3H10 ESYT1 AC034102.6 MYL6B RNF41 SLC39A5 COQ10A ENSG00000274823 HSD17B6 MYO1A INHBC MBD6 DCTN2
OS9 CDK4 MARCHF9 TSFM ENSG00000255866 LOC105369187 RPL21P18 RNA5SP362 LLPH LLPH-DT TMBIM4 ENSG00000228144 DYRK2 LINC02421 NUP107 LOC100507250 CPSF6 AC020656.2 LYZ AC020656.1 RAB3IP AC083809.1 TSPAN8 LGR5 THAP2
FAABTP RAB21 ENSG00000257287 GLIPR1L1 AC121761.2 GLIPR1 ENSG00000258077 PHLDA1 ENSG00000257839 OSBPL8 ENSG00000257526 LOC101059974 RASSF9 DUSP6 AC010201.3 LINC01619 MRPL42 SOCS2 CRADD CEP83 CEP83-DT MIR7844 ENSG00000289510 NTN4 LINC02410
ENSG00000285030 AMDHD1 CCDC38 LTA4H CFAP54 AC007656.4 ENSG00000257920 RMST SCYL2 DEPDC4 GAS2L3 ENSG00000257803 RNA5SP368 IGF1 AC084364.3 HSP90B1 TTC41P MIR3652 TXNRD1 C12orf75 NUAK1 RNU7-94P PWP1 FICD LINC01498
RNU7-169P SVOP ENSG00000279630 UNG FOXN4 TRPV4 TCHP AC084876.1 GIT2 C12orf76 ENSG00000286220 ENSG00000290863 PPTC7 PPP1CC TRAFD1 OAS1 DRC10 TPCN1 SDSL AC079384.2 SPRING1 RNFT2 RFC5 VSIG10 CIT
RAB35 RAB35-AS1 RPLP0 PXN-AS1 PXN RNU4-2 RNU4-1 PLA2G1B AC003982.1 DYNLL1 NRAV COQ5 ENSG00000279001 P2RX7 P2RX4 LINC01089 RNU7-170P DIABLO ZCCHC8 AC127002.2 RSRC2 KNTC1 HCAR1 ENSG00000280381 CDK2AP1
KMT5A DDX55 DNAH10 NCOR2 RPL22P19 DHX37 AACS ENSG00000280364 RAN AC140118.1 AC131009.2 ULK1 ENSG00000279283 AC137590.2 EP400P1 ANKLE2 GOLGA3 CHFR ENSG00000236617 ZNF140 TPTE2-AS1 PSPC1 ZMYM5 AL355001.2 ENSG00000260131
AL512652.1 ENSG00000233780 RPSAP54 ENSG00000275689 ENSG00000233405 SACS ENSG00000289332 C1QTNF9 LOC105370295 MTMR6 AL159978.1 USP12 ENSG00000230641 ENSG00000275294 RPL21 ENSG00000234772 ENSG00000229609 GTF3A MTIF3 ENSG00000289827 ENSG00000247381 PDX1 UBL3 HMGB1 AL353648.1
HSPH1 ENSG00000270008 N4BP2L2 STARD13 AL627232.1 SPART-AS1 SPART SMAD9 NHLRC3 COG6 ENSG00000215483 KBTBD6 KBTBD6-DT MTRF1 ENSG00000230731 COG3 RUBCNL LINC01198 AL359880.1 LINC00562 ARL11 EBPL WDFY2 NEK5 LOC101929657
VPS36 CKAP2 CKAP2-DT ENSG00000250299 ENSG00000273784 MIR759 ENSG00000289475 DIAPH3 PCDH9 AL139230.1 COMMD6 ENSG00000261553 MIR17HG ENSG00000292285 GPC6 AL354811.1 DZIP1 UGGT2 GPR18 CLYBL BIVM POGLUT2 BIVM-ERCC5 EFNB2 COL4A2-AS1
NAXD NAXD-AS1 AL442128.2 ENSG00000229520 MCF2L ENSG00000235280 ENSG00000289354 F10 F10-AS2 PROZ AL589743.4 NBEAP5 OR4K2 TTC5 AL356019.1 CCNB1IP1 PIP4P1 PNP RPS26P9 ANG RNASE4 METTL17 NDRG2 AL161668.4 ZNF219
HNRNPC SUPT16H LOC107984643 CHD8 AL161747.2 SALL2 TRAV2 ENSG00000211829 PRMT5 PRMT5-DT HOMEZ PABPN1 ZFHX2 THTPA DHRS2 DHRS4 DHRS4-AS1 DHRS4L2 DHRS4L1 IPO4 AL136295.17 MDP1 ENSG00000260669 AL161663.2 LINC02286
PRKD1 G2E3 SCFD1 COCH-AS1 MIR624 AP4S1 STRN3 HEATR5A-DT ENSG00000203546 AL352984.1 BAZ1A-AS1 BAZ1A PPP2R3C PRORP ENSG00000258790 AL121790.2 ENSG00000289903 TTC6 LOC100422334 ENSG00000270713 ENSG00000259121 MIA2 ENSG00000214900 SAV1 ENSG00000289866
NIN TXNDC16 GPR137C GNPNAT1 GNPNAT1-DT MIR5580 BMP4 CNIH1 GCH1 FBXO34 FBXO34-AS1 ENSG00000258469 AL355834.2 NAA30 RN7SL598P LINC00216 TOMM20L ENSG00000258658 DAAM1 JKAMP L3HYPDH PCNX4 PCNX4-DT AL049874.3 MNAT1
PRKCH-AS2 LINC03033 LINC01303 ENSG00000288928 HIF1A-AS3 KCNH5 RHOJ PPP2R5E ZBTB25 ZBTB1 ENSG00000289290 RAB15 ENSG00000214759 RPL21P7 GPHN PALS1 VTI1B ZFYVE26 AL121820.2 ENSG00000258623 ZFP36L1 SLC39A9 ERH CCDC177 AL133445.3
SLC10A1 MED6 SIPA1L1-AS1 PSEN1 PAPLN ACOT2 ENSG00000258524 DNAL1 PTGR2 ENSG00000258653 BBOF1 ENTPD5 NPC2 ISCA2 YLPM1 DLST RPS6KL1 EIF2B2 AL049780.2 BATF TTLL5 ERG28 TGFB3 AF111169.2 ENSG00000243225
RN7SL356P IRF2BPL AC007686.3 GSTZ1 ISM2 ENSG00000258668 SNW1 SLIRP-OT1 CEP128 ENSG00000284959 AL136040.2 SEL1L AL049775.2 AL049775.3 RNU6-835P PTPN21 RN7SKP107 EFCAB11 ENSG00000259053 CALM1 TTC7B-AS1 TTC7B-AS2 RPS6KA5 DGLUCY PPP4R3A
ENSG00000278342 FBLN5 LINC02833 SERPINA4 SERPINA5 ENSG00000273259 SERPINA3 ENSG00000258805 SERPINA13P CLMN LINC02292 SYNE3 SYNE3-AS1 ENSG00000259059 PAPOLA ENSG00000260806 BCL11B SETD3 CCDC85C EML1 EVL YY1 MIR345 RN7SL523P SLC25A47
AL132711.1 LOC100128373 AL359682.1 PPP2R5C ENSG00000259088 AL118558.3 ENSG00000289482 DYNC1H1 AL132801.1 MARK3 RNU7-160P KLC1 ENSG00000279140 CDCA4 PACS2 CRIP2 TEDC1 ENSG00000254279 IGHV4-59 ENSG00000276141 ENSG00000290399 NIPA1 CYFIP1 ELMO2P1 GOLGA6L2
MKRN3 LINC00929 LINC02249 LINC02352 KLF13 CHRNA7 FMN1 EMC4 SLC12A6 NOP10 NUTM1 NANOGP8 CDIN1 MEIS2 AC078909.2 LINC01852 ENSG00000175779 AC113146.1 GPR176 GPR176-DT DISP2 ENSG00000289148 IVD RAD51 RAD51-AS1
RHOV ENSG00000274798 ENSG00000251161 EXD1 CHP1 ITPKA TYRO3 ENSG00000259838 VPS39 ENSG00000261002 CAPN3 ZNF106 CDAN1 CCNDBP1 AC068724.1 LOC124903478 TUBGCP4 ZSCAN29 MFAP1 CTDSPL2 ENSG00000259595 B2M PATL2 SORD2P SORD
AC051619.6 AC051619.7 ENSG00000259342 SHC4 AC022306.2 SLC27A2 RN7SL494P GABPB1-IT1 SPPL2A AP4E1 ENSG00000273674 RNU6-90P AC090970.1 AC023906.3 MYO5A ATOSA RSL24D1 CCPG1 PIERCE2 PRTG TCF12 ENSG00000285253 TCF12-DT CGNL1 POLR2M
AC084781.2 ADAM10 ENSG00000286897 MINDY2 MINDY2-DT ENSG00000259353 ENSG00000259738 SLTM RNF111 ENSG00000288745 ENSG00000259750 GCNT3 ENSG00000277413 RNA5SP397 ENSG00000259564 VPS13C ENSG00000259251 C2CD4A ENSG00000260375 ENSG00000291257 TLN2 MIR190A AC087612.1 LACTB SNX1
CIAO2A PPIB PCLAF ENSG00000259316 AC100830.3 OAZ2 PIF1 ENSG00000279268 RNU5A-1 ENSG00000289992 MAP2K1 SNORD16 SNORD18A ENSG00000259347 SMAD3 PIAS1 CLN6 EWSAT1 ENSG00000245750 AC026583.1 THAP10 LRRC49 ENSG00000243568 ENSG00000260173 HEXA
HEXA-AS1 ENSG00000260729 ARIH1 ENSG00000261423 LOXL1 LOXL1-AS1 ARID3B SCAMP2 MAN2C1 ENSG00000260274 AC105137.2 SNX33 LOC101929408 UBE2Q2 ETFA AC090181.2 LINGO1-AS1 ENSG00000214646 TBC1D2B SH2D7 CIB2 IDH3A IREB2 ENSG00000259474 ADAMTS7
MORF4L1 RASGRF1-AS1 ENSG00000288592 LOC100420205 CTXND1 MESD EFL1 SAXO2 UBE2Q2P2 ENSG00000228141 RAMAC AC012291.2 PDE8A ENSG00000259270 AKAP13 MIR7706 AC087286.1 KLHL25 DET1 ENSG00000173867 MFGE8 RNU7-195P POLG POLG-DT TICRR
MESP2 ARPIN ARPIN-AP3S2 GDPGP1 CIB1 ENSG00000284626 LOC105370969 RN7SL363P ENSG00000272298 ENSG00000289017 NR2F2 NR2F2-AS1 MIR1469 ENSG00000259424 IGF1R TTC23 LRRC28 LYSMD4 SPATA41 RNU6-181P AC090907.3 SNRPA1 SNRPA1-DT TM2D3 ENSG00000289028
NME4 ENSG00000230428 RAB40C WFIKKN1 METTL26 STUB1 STUB1-DT ENSG00000279441 METRN HAGHL CCDC78 SSTR5 SSTR5-AS1 ENSG00000259910 UNKL-AS1 UNKL PERCC1 CLCN7 ENSG00000278987 NUBP2 SPSB3 SNORA10 TBL3 ENSG00000277602 NOXO1
NHERF2 E4F1 AC106820.4 ZG16B LOC101929566 MMP25 LOC124900372 ZSCAN10 ZNF213 ZNF213-AS1 AJ003147.1 LINC00921 ENSG00000290183 ENSG00000279330 AC025283.2 NAA60 ZNF597 LINC01569 PAM16 HMOX2 NMRAL1 RN7SL850P ZNF500 SEPTIN12 SMIM22
ENSG00000285952 ABAT CARHSP1 AC007014.2 MIR548H2 TXNDC11 GSPT1 AC010333.3 AC109597.2 CPPED1 PKD1P3 AC138932.2 MIR3180-1 RRN3 ENSG00000260735 PKD1P6 AC126763.1 MIR3180-4 MIR6506 MARF1 MIR484 CEP20 RPS15A COQ7 COQ7-DT
ENSG00000260430 UMOD ACSM2A ACSM2B DCUN1D3 MIR3680-1 ENSG00000260395 VWA3A LOC105371129 POLR3E CHP2 ENSG00000279756 RBBP6 SLC5A11 ENSG00000262587 LCMT1P1 AC133552.5 AQP8 AC109449.1 LOC100128079 CLN3 ENSG00000261832 ENSG00000271495 SULT1A1 SH2B1
AC133550.3 NFATC2IP ENSG00000284685 AC009093.6 ENSG00000205534 MIR3680-2 MVP ENSG00000238045 CDIPT CDIPTOSP AC120114.2 ENSG00000279789 ALDOA AC093512.1 PPP4C ENSG00000273724 SMG1P5 ENSG00000280137 DCTPP1 AC116348.3 ZNF747 ZNF747-DT ENSG00000261459 ZNF688 AC002310.2
ZNF689 ENSG00000289491 BCL7C MIR762 AC135048.2 FBXL19 FBXL19-AS1 SETD1A AC135048.3 AC135050.3 ZNF668 ZNF646 TGFB1I1 ZNF267 LOC100421259 ORC6 MYLK3 GPT2 RNA5SP424 ABCC11 AC026470.3 N4BP1 ENSG00000289119 ZNF423 HEATR3
ENSG00000259843 MIR6771 LINC02128 SOD1P2 LOC107984901 CHD9NB RBL2 ENSG00000287909 ENSG00000280392 ENSG00000245694 AC106742.1 GNAO1 GNAO1-DT AMFR NLRC5 CPNE2 ENSG00000260148 PSME3IP1 RSPRY1 KATNB1 KIFC3 NDRG4 CNOT1 AC012325.1 ENSG00000246898
CMTM3 LRRC36 KCTD19 ZDHHC1 RIPOR1 AC027682.6 ENSG00000263126 DPEP2 ENSG00000289618 ENSG00000261864 ZFP90 NIP7 COG8 TMED6 ENSG00000259900 NQO1-AS1 DDX19B ENSG00000260537 DDX19A DDX19A-DT RNU6-23P RPS27P26 IL34 ENSG00000279569 ENSG00000260156
ENSG00000279123 ENSG00000261348 ZNF19 TAT-AS1 SNORD71 ZNF821 IST1 PKD1L3 DHODH ENSG00000289937 AC009087.1 ENSG00000279591 AC116667.1 WDR59 TMEM170A ENSG00000261717 CHST6 ENSG00000262583 GABARAPL2 ADAT1 LINC02131 AC079414.3 LINC01229 MAFTRR ARLNC1
ATMIN C16orf46 ENSG00000245059 RNU6-1191P PKD1L2 BCO1 CEDORA HSBP1 CDH13-AS2 ENSG00000288849 MBTPS1 ENSG00000260018 AC025280.2 LINC02139 RNU1-103P AC018695.8 ENSG00000289932 C16orf95 C16orf95-DT AC105429.1 ZCCHC14 ZCCHC14-DT AC138512.1 ZC3H18 ENSG00000289151
SNAI3 PIEZO1 ZNF778 ZNF778-DT ENSG00000287351 ANKRD11 DPEP1 ENSG00000198211 TUBB3 AC092143.2 SCGB1C2 LIAT1 LOC105371430 ENSG00000183688 TIMM22 ABR INPP5K PITPNA-AS1 SLC43A2 PRPF8 AC130343.2 WDR81 SERPINF1 ENSG00000262445 OVCA2
AC090617.10 CLUH AC005696.1 ENSG00000261863 PSMB6 RNF167 SLC25A11 NUP88 RPAIN XAF1 BACC1 ASGR1 MIR324 GABARAP ENSG00000279641 ELP5 CTDNEP1 ZBTB4 ENSG00000181222 SENP3 EIF4A1 SNORA48 ENSG00000264772 MPDU1 MPDU1-AS1
FXR2 WRAP53 TP53 AC129492.2 ALOXE3 HES7 PER1 VAMP2 SNORD118 TMEM107 ENSG00000266824 MIR4521 ENSG00000271002 PFAS SLC25A35 MYH10 CFAP52 USP43 AC118755.2 GAS7 SCO1 ADPRM MYOCD-AS1 ENSG00000227790 ENSG00000290377
ADORA2B ENSG00000243686 CENPV SNHG29 ENSG00000277108 SNORD49A MPRIP AC104024.4 RASD1 PEMT SMCR5 DRC3 TOM1L2 ALKBH5 PRPSAP2 ENSG00000265185 EPN2-AS1 B9D1 AC124066.1 RPS2P46 LOC105371574 ENSG00000290544 ULK2 DHRS7B NATD1
MAP2K3 LINC02693 WSB1 MIR4522 LINC03146 KSR1 LINC01992 AC061975.1 KRT18P55 TNFAIP1 IFT20 PIGS SPAG5 ENSG00000227543 TLCD1 TRAF4 AC010761.5 FAM222B FLOT2 AC024267.6 PIPOX ANKRD13B SSH2 EFCAB5 BLMH
GOSR1 AC005562.1 ENSG00000248121 ENSG00000290395 AC127024.2 TEFM NF1 MIR4733 SUZ12 LRRC37B ENSG00000264300 ENSG00000265293 ENSG00000280020 AC026620.1 C17orf75 AC022706.1 AP2B1 CCL16 ENSG00000275688 CCL15 LOC101927369 ZNHIT3 MRM1 AATF AC243571.2
DDX52 YWHAEP7 MLLT6 AC006449.2 CWC25 MIR4727 RPL23 SNORA21 LASP1 CACNB1 FBXL20 AC005288.1 GRB7 GSDMB SNORD124 MIR6884 MED24 THRA WIPF2 CDC6 LOC105371773 ENSG00000279775 SMARCE1 AC073508.3 KRT23
KRT15 NT5C3B KLHL11 ZNF385C C17orf113 ENSG00000267658 AC099811.5 PSMC3IP AC067852.5 TUBG1 RETREG3 EZH1 RNU6-287P LINC00671 LOC124900400 AARSD1 RPL27 ENSG00000267595 NBR1 ENSG00000267002 ENSG00000267340 LOC124904138 ARL4D RNU6-406P MIR2117HG
MIR2117 DHX8 WHSC1L2P LSM12 HROB ASB16 RUNDC3A FAM171A2 FZD2 GJC1 GFAP KIF18B ENSG00000267334 MIR6784 LINC02210 LINC02210-CRHR1 KANSL1 ENSG00000289729 ARL17A ENSG00000228782 ENSG00000291120 NPEPPS KPNB1 KPNB1-DT SP6
ENSG00000263798 AC018521.2 CBX1 AC091179.1 TTLL6 ATP5MC1 AC091180.5 ENSG00000249176 DLX4 PDK2 ENSG00000250282 H1-9P COL1A1 AC005823.2 AC007638.1 NOG AC015912.1 SCPEP1 LOC101927557 ENSG00000280028 ENSG00000264914 VEZF1 ENSG00000280233 DYNLL2 DYNLL2-DT
MKS1 LPO LOC105371841 RNF43 MTMR4 RNVU1-34 MIR454 MIR301A SMG8 GDPD1 ENSG00000265313 HEATR6 ENSG00000267416 ENSG00000213228 BCAS3 BRIP1 MED13 ENSG00000289293 TLK2 MRC2 LOC107985020 AC080038.2 AC005972.3 ACE ENSG00000264813
DCAF7 ENSG00000288894 STRADA TCAM1P TEX2 POLG2 DDX5 AXIN2 ENSG00000289587 PITPNC1 KPNA2 ENSG00000266117 ENSG00000237854 LOC124904048 ENSG00000291214 AMZ2 AC005332.4 ENSG00000290793 ABCA6 MAP2K6 ENSG00000267653 ENSG00000228639 LINC02097 SOX9-AS1 SSTR2
ENSG00000264860 AC097641.2 VCF1 MTNAP1 CDC42EP4 LINC00469 RAB37 HID1 CDR2L TRIM80P JPT1 SUMO2 MYO15B SMIM5 AC087749.2 WBP2 CDK3 RNF157-AS1 RNF157 UBALD2 SPHK1 AC015802.1 LOC122455342 LINC00868 MGAT5B
SEC14L1 ENSG00000283914 SOCS3 SOCS3-DT LOC100419624 SCAT1 CYTH1 CANT1 ENPP7 AC100791.2 AC100791.3 ENSG00000289689 ENSG00000280351 TEPSIN NDUFAF8 ENSG00000185168 RENO1 ENSG00000263154 BAHCC1 GCGR AC145207.2 ENSG00000263585 HEXD OGFOD3 AC024361.1
THOC1 ENSG00000263884 MYL12B MYL12-AS1 AP001025.1 ENSG00000177337 DLGAP1-AS6 AP005203.1 ZBTB14 TMEM200C LOC121725015 AP001021.3 L3MBTL4 LOC124900409 LOC124904242 MTCL1 GACAT2 NDUFV2 ANKRD12 NDUFV2-AS1 AP005271.1 CHMP1B AP005137.2 ANKRD62 LOC100533852
ENSG00000289550 PRELID3A SPIRE1 CEP76 PSMG2 AP005482.2 AP005131.4 RNU6-316P ENSG00000283294 ROCK1 SNRPD1 ABHD3 GATA6 GATA6-AS1 SLC35D4 NPC1 LAMA3 TTC39C TTC39C-AS1 ZNF521 ENSG00000263862 KCTD1 AC090206.1 AC012588.1 ENSG00000289619
DSG2 AC021549.1 TRAPPC8 AC009831.1 ENSG00000280380 RNF138 ENSG00000265008 ENSG00000228835 RPS27P28 ASXL3 ENSG00000267642 NOL4 AC104985.2 MAPRE2 INO80C ENSG00000267140 ENSG00000289891 GALNT1 MIR3929 RMP24 ENSG00000278986 AC055840.1 TPGS2 KIAA1328 MIR924HG
AC087683.2 SLC14A2 EPG5 ARK2N SMAD2 MIR4743 C18orf32 AC100778.3 MIR1539 SRP72P1 ACAA2 SCARNA17 ENSG00000252139 ENSG00000267322 MIR4320 MEX3C CCDC68 ENSG00000267146 AC027097.2 NEDD4L ZCCHC2 AC110597.1 DOK6 SOCS6 ENSG00000266304
LINC01910 CYB5A AC090398.2 AC015819.2 ZNF516-AS1 ZNF516 ZNF516-DT AC027575.2 ZNF236 ATP9B CTDP1 CTDP1-DT AC068473.5 AC021594.2 BSG FSTL3 MISP MED16 RNU6-9 R3HDM4 GRIN3B ENSG00000267736 ATP5F1D MIDN ENSG00000288704
CIRBP-AS1 PWWP3A AC005329.2 ENSG00000248015 GAMT RPS15 MBD3 UQCR11 ENSG00000267059 AC005256.1 AC012615.5 CSNK1G2 PEAK3 SPPL2B LSM7 SGTA ZNF555 NFIC CACTIN DAPK3 ZBTB7A CREB3L3 SIRT6 ANKRD24 EBI3
MPND SH3GL1 HDGFL2 AC011498.1 TIPE1 AC005339.1 DPP9 ENSG00000290068 RPL36 RFX2 MLLT1 KHSRP TNFSF14 SH2D3A PEX11G ENSG00000267952 ZNF358 XAB2 PET100 ENSG00000268400 TRAPPC5 AC010336.3 CTXN1 ENSG00000269139 ELAVL1
ENSG00000289255 FBN3 HNRNPM ENSG00000279827 ENSG00000267986 ZNF559 ZNF559-ZNF177 ZNF266 ENSG00000287275 OLFM2 ICAM1 ICAM4 ENSG00000167807 FDX2 CDKN2D ILF3 ILF3-DT DNM2 MIR638 HIKESHIP2 SWSAP1 AC024575.1 PRKCSH ODAD3 ZNF653
ENSG00000267477 ZNF441 ZNF491 ZNF439 ZNF799 ENSG00000268744 ZNF443 ENSG00000268870 ENSG00000269693 ZNF791 ZNF490 WDR83OS ENSG00000269590 TRIR GCDH RAD23A LYL1 ENSG00000267598 ZSWIM4 ENSG00000267519 BRME1 CC2D1A PALM3 AC011509.3 PKN1
DNAJB1 SYDE1 WIZ MIR1470 PGLYRP2 ENSG00000269516 CYP4F8 AC093072.1 CYP4F11 TPM4 HSH2D FAM32A EPS15L1 ENSG00000289330 USE1 USHBP1 MVB12A AC010319.3 TMEM221 SLC27A1 PGLS PGLS-DT FCHO1 JAK3 ENSG00000273654
MAST3 MPV17L2 PDE4C LSM4 PGPEP1 LRRC25 AC010335.1 ELL UBA52 HOMER3 ENSG00000269019 TM6SF2 ENSG00000267629 GATAD2A ZNF14 ZNF486 ENSG00000267383 ZNF737 ENSG00000280171 ZNF66 ZNF430 ZNF714 ZNF431 ZNF708 ZNF493
ZNF429 ZNF43 ZNF724 ENSG00000269837 AC092329.4 ZNF91 ZNF675 LINC00662 LINC02987 PLEKHF1 AC008798.2 URI1 AC008805.2 SLC7A9 AC008738.6 AC008738.3 AC008738.5 AC008738.2 GPI ENSG00000271049 AC020910.2 ZNF599 LINC02965 ZNF30 ENSG00000270876
FAM187B2P USF2 ENSG00000288942 HAMP LINC01531 RBM42 ENSG00000226510 KMT2B LIN37 PRODH2 APLP1 ENSG00000280194 WDR62 THAP8 ZNF146 ZNF565 ZNF567 ENSG00000225975 ZNF570 ZNF569 ZNF607 ENSG00000267552 SIPA1L3 WDR87 C19orf33
MAP4K1 EIF3K ENSG00000267375 AC104534.1 HNRNPL RINL SARS2 AC010605.1 ENSG00000268510 PLEKHG2 ENSG00000187534 CCNP AKT2 COQ8B AC008537.4 AXL HNRNPUL1 RN7SL34P PCAT19 GSK3A ENSG00000279539 CIC CEACAM1 ZNF283 ZNF222
ENSG00000267022 ENSG00000267144 ZNF227 ZNF180 ENSG00000224366 RELB PPP1R13L POLR1G FOSB PPM1N GIPR ENSG00000279407 NANOS2 ENSG00000268401 LOC93429 IGFL2-AS1 DACT3 DACT3-AS1 AP2S1 MIR3190 MIR3191 CARD8 CARD8-AS1 ZNF114 ENSG00000268186
SULT2B1 SPHK2 AC022154.1 LOC105372432 HSD17B14 DHDH AC026803.2 PPFIA3 AC011450.1 TEAD2 DKKL1 PIH1D1 RPS11 MED25 PTOV1 PTOV1-AS1 AKT1S1 MYH14 KCNC3 KLK6 KLK13 LIM2 SPACA6 FPR1 ZNF649
ZNF841 PPP2R1A ZNF836 ENSG00000267827 AC010320.1 ZNF766 ZNF480 AC010320.3 ZNF528 ZNF528-AS1 ZNF83 LOC122539214 ENSG00000288953 ZNF611 ZNF600 ZNF321P ZNF816 ZNF816-ZNF321P VN1R103P ZNF331 ENSG00000238150 NLRP12 MYADM ENSG00000276206 PRPF31
TFPT LENG1 ENSG00000224579 AC010327.5 AC010327.7 KMT5C AC020922.4 ISOC2 ZNF628 ENSG00000269859 NAT14 SBK3 ZNF524 FIZ1 ZNF784 AC006116.5 ZSCAN5A ZSCAN5A-AS1 ENSG00000213014 AC006116.9 ZNF542P ZNF582 ZNF582-DT ZNF583 RPL7AP69
ZNF264 ZNF805 ZNF304 AC005261.2 ZNF548 ENSG00000269533 ZNF749 ZNF773 ZNF416 ZIK1 ZNF211 ZNF551 ENSG00000269026 ZNF552 ZNF587B ZNF587 ZNF606 ZNF606-AS1 ZNF274 ZNF544 ENSG00000283515 ZNF584 ENSG00000232098 ZBTB45 UBE2M
ENSG00000267858 MZF1 RPL23AP79 SH3YL1 ADI1 LOC124907725 AC108488.1 ENSG00000289136 RSAD2 CMPK2 GRASLND ENSG00000242136 ADAM17 ENSG00000271855 LOC105373418 TAF1B RRM2 HPCAL1 ODC1 ENSG00000257135 RNU7-176P AC012456.2 MIR3681HG TRIB2 AC009486.2
LRATD1 RAD51AP2 SMC6 NT5C1B NT5C1B-RDH14 LINC01376 MIR4757 ENSG00000235911 TTC32 ENSG00000271991 MATN3 LAPTM4A ENSG00000223734 RHOB ENSG00000290108 AC012506.2 ENSG00000234946 DTNB KIF3C AGBL5 OST4 ABHD1 SLC30A3 AC104695.4 WDR43
CLIP4 AC105398.1 YPEL5 MEMO1 DPY30 ENSG00000288937 SPAST NLRC4 ENSG00000230046 LTBP1 RASGRP3 VIT EIF2AK2 RMDN2 CYP1B1 CYP1B1-AS1 ATL2 AC016995.1 SRSF7 GEMIN6 MAP4K3 EML4 COX7A2L MTA3 THADA
C1GALT1C1L PPM1B ENSG00000273106 ENSG00000285542 SIX2 LINC01820 RHOQ-AS1 BCYRN1 KCNK12 U6 RNU6-282P ENSG00000237887 MTIF2 PNPT1 FANCL AC007250.1 REL REL-DT XPO1 LOC107985767 ENSG00000289855 UGP2 ENSG00000288932 SERTAD2 AC007880.1
LINC02245 RN7SL635P AC007403.1 C1D PNO1 DNAAF10 ANTXR1 RNA5SP96 GFPT1 AAK1 ANXA4 GMCL1 SNRNP27 ASPRV1 AC016700.3 SNRPG AC022201.1 LINC01143 ANKRD53 MCEE MPHOSPH10 ENSG00000289463 LOC124900538 EMX1 EGR4
ALMS1P1 TPRKB TET3 AC073046.1 ENSG00000279201 DCTN1 RTKN TTC31 CCDC142 PCGF1 M1AP HK2 HK2-DT LINC01293 LOC124906195 GCFC2 AC005034.6 LINC01964 SH2D6 MAT2A PARTICL GGCX VAMP8 VAMP5 POLR1A
PTCD3 IMMT AC009309.1 KDM3A DBF4P3 MIR4780 ENSG00000288734 EIF2AK3 EIF2AK3-DT LOC107985911 LSP1P4 ANKRD36C NEURL3 ANKRD36B ZAP70 TSGA10 AC079447.1 C2orf15 TXNDC9 EIF5B REV1 LINC01849 CNOT11 LOC105373514 MRPS9
MRPS9-AS2 AC012360.2 TGFBRAP1 TSLIG2 ENSG00000272994 FHL2 LINC02946 UXS1 SULT1C2 SULT1C4 LIMS1 GCC2-AS1 RPL10P5 MIR4435-2HG DBF4P2 ENSG00000236307 TTL CHCHD5 SLC20A1 ENSG00000237753 IL1RN AC110769.1 INSIG2 TMEM37 TMEM177
EPB41L5 CLASP1 NIFK-AS1 LINC01823 BIN1 PROC IWS1 GPR17 LIMS2 SFT2D3 WDR33 ZFP91P1 AMMECR1L AC012306.2 FAM168B MTCYBP10 NBEAP2 AC097532.2 AC097532.3 GPR39 CCNT2 ENSG00000224043 RAB3GAP1 G3BP1P1 UBXN4
SFXN4P1 ACVR2A EPC2 LYPD6 MMADHC MMADHC-DT AC097448.1 ARL5A CACNB4 ENSG00000283228 STAM2 AC079790.2 TUBAP13 RPRM UPP2 UPP2-IT1 TANC1 MARCHF7 AC009961.1 CD302 AC009961.4 PSMD14 IFIH1 GCA ENSG00000237844
GRB14 AC019197.1 SCN1A B3GALT1 AC073050.1 PHOSPHO2 CFAP210 ENSG00000213160 LOC124900531 SP5 LINC01124 CYBRD1 SLC25A12 DLX1 DLX2 DLX2-DT ITGA6 ENSG00000232788 PDK1 ENSG00000225205 SP3 ENSG00000289296 LINC01305 CIRSR SCRN3
AC010894.3 CHN1 RNU6-763P RNU6-1290P ATP5MC3 ENSG00000289349 LNPK HOXD3 ENSG00000218175 MTX2 LOC124906145 ENSG00000237655 PRKRA PJVK FKBP7 ENSG00000287149 ZC3H15 FAM171B ENSG00000227227 TFPI HIBCH MFSD6 NEMP2 NEMP2-DT CAVIN2
ENSG00000233766 AC104823.1 HECW2-AS1 HECW2 RFTN2 SPATS2L ENSG00000244301 ENSG00000237166 CLK1 NIF3L1 PPIL3 STRADB TRAK2 ENSG00000289026 SNORD70B BMPR2 AC064836.3 CYP20A1 ENSG00000289294 ENSG00000227946 AC007383.3 CREB1 ENSG00000223725 AC096772.1 MIR4775
CRYGEP IDH1 IDH1-AS1 KANSL1L AC006994.2 FN1 ENSG00000230695 LOC102724849 LINC00607 ENSG00000233143 DIRC3 PNKD CTDSP1 CFAP65 IHH AC068946.3 ZFAND2B ANKZF1 ATG9A STK16 GLB1L DNPEP DNPEP-AS1 INHA OBSL1
AC009955.2 LOC105373888 AP1S3 CUL3 RHBDD1 ENSG00000290086 MFF MFF-DT AGFG1 MIR5703 SCYGR3 SLC19A3 LOC124907995 DNER TRIP12 FBXO36 SP140L ENSG00000230385 PSMD1 ARMC9 PDE6D ENSG00000204121 AC068134.2 UGT1A12P ENSG00000248114
UGT1A1 ARL4C SH3BP4 AGAP1 UBE2F SCLY KLHL30 AC012485.2 AC124861.2 AC124861.1 MIR149 GPC1-AS1 ANKMY1 DUSP28 MAB21L4 STK25 ENSG00000289555 AC093642.1 TBC1D20 SLC52A3 FKBP1A ENSG00000274322 MIR6869 ZNF343 ENSG00000256566
